GO term: adenylylsulfatase activity
Species: Canis lupus familiaris
Database: Gene Ontology annotations
Description: Catalysis of the reaction: 5'-adenylyl sulfate + H2O = AMP + 2 H+ + sulfate.
Identifier: GO:0047627
Synonyms: adenylylsulphatase activity
Parent terms: is a hydrolase activity, acting on acid anhydrides, in sulfonyl-containing anhydrides
Aspect: molecular function
Evidence codes: IEA electronic annotation

Genes annotated directly (1):
- FHIT (fragile histidine triad diadenosine triphosphatase): enables, IEA
